Compound: PD242894
Species: Homo sapiens
Database: Probes & Drugs

Targets (10):
- ALDH1A1 (aldehyde dehydrogenase 1 family member A1): biochemical pActivity 4.6
- FTL (ferritin light chain): biochemical pActivity 4.75
- HPGD (15-hydroxyprostaglandin dehydrogenase): biochemical pActivity 5.05
- HTR6 (5-hydroxytryptamine receptor 6): biochemical pActivity 6.8
- HTT (huntingtin): biochemical pActivity 4.95
- KMT2A (lysine methyltransferase 2A): biochemical pActivity 4.45
- LMNA (lamin A/C): biochemical pActivity 5.4
- MEN1 (menin 1): biochemical pActivity 4.45
- RORC (RAR related orphan receptor C): biochemical pActivity 4.55
- TSHR (thyroid stimulating hormone receptor): biochemical pActivity 6.5
